Organism: Homo sapiens
Source: Harmonizome dataset HMDB Metabolites of Enzymes
Set type: metabolite
Association: protein-metabolite associations by manual literature curation
Measurement: association by literature curation

Genes (34):
APOA1, APOA4, APOA5, APOB, APOC3, APOE, CD36, CEL, CES1, CETP, CPT1A, CPT1B, CPT2, DGAT1, DGAT2, LIPA, LIPC, LIPE, LIPF, LIPG, LPL, MGLL, MOGAT1, MOGAT2, MOGAT3,
MTTP, P4HB, PLB1, PNLIP, PNLIPRP1, PNLIPRP2, PNPLA3, PNPLA4, SLC27A1

Gene set: TG(18:1(11Z)/18:4(6Z,9Z,12Z,15Z)/22:5(7Z,10Z,13Z,16Z,19Z))
Link: http://www.hmdb.ca/metabolites/HMDB49594
